Set: fipronil
Species: Homo sapiens
Database: Harmonizome dataset CTD Gene-Chemical Interactions
Description: A racemate comprising equimolar amounts of (R)- and (S)-fipronil. (Chemical Entities of Biological Interest Ontology, CHEBI_5063)
Link: http://ctdbase.org/detail.go?type=chem&acc=C082360
Set type: chemical
Association: gene-chemical associations by manual literature curation
Measurement: association by literature curation

Genes (21):
BCL2, CASP3, CASP7, CASP9, CYCS, CYP1A1, CYP3A4, GABRB1, GABRB3, GLRA1, GLRA2, GLRA3, GSK3B, MAP2K1, MAP2K2, MAPK1, MAPK3, NR1I2, NR1I3, TH, TP53
